Compound: Kinome_46
Species: Homo sapiens
Database: DSigDB
Evidence: kinase inhibitor profiling, Roche panel

Targets (2):
- MINK1 (misshapen like kinase 1): Ki 6.30957 nM
- CDC7 (cell division cycle 7): Ki 1.99526 nM
